PMC1988867__F7
Homo sapiens, Harmonizome dataset PFOCR Pathway Figure Associations 2023

Ingenuity pathway analysis showing regulatory relationships among differentially expressed transcripts (Pathway Figure Optical Character Recognition, )

Study: PMC1988867
Link: https://pfocr.wikipathways.org/figures/PMC1988867__F7.html
Set type: pathway

Genes (20):
- IGFBP5 (insulin like growth factor binding protein 5)
- PGF (placental growth factor)
- CCK (cholecystokinin)
- LEP (leptin)
- DAB2 (DAB adaptor protein 2)
- TAF1 (TATA-box binding protein associated factor 1)
- LDHA (lactate dehydrogenase A)
- FOSL2 (FOS like 2, AP-1 transcription factor subunit)
- FOS (Fos proto-oncogene, AP-1 transcription factor subunit)
- CCN1 (cellular communication network factor 1)
- ELK1 (ETS transcription factor ELK1)
- HSD3B1 (hydroxy-delta-5-steroid dehydrogenase, 3 beta- and steroid delta-isomerase 1)
- SPP1 (secreted phosphoprotein 1)
- NFKBIA (NFKB inhibitor alpha)
- PLAT (plasminogen activator, tissue type)
- THBS1 (thrombospondin 1)
- CCN2 (cellular communication network factor 2)
- MT2A (metallothionein 2A)
- GPX3 (glutathione peroxidase 3)
- SERPINB2 (serpin family B member 2)
